Gene set: Usher syndrome
Species: Homo sapiens
Database: Enrichr library Rare Diseases GeneRIF ARCHS4 Predictions
Set type: genes associated with a disease
Resource: https://www.ncbi.nlm.nih.gov/gene/about-generif

Genes (200):
HNF4A, NPIPA1, TMEM45B, HSD17B2, CCL15-CCL14, INAVA, PRSS8, SLC5A9, GUCY2C, GPT, ALDH2, ACOT11, PRAP1, KRT20, C2, AKR7A3, APOA4, XPNPEP2, TMT1A, TMIGD1, PTPRH, ARHGEF10L, SLC7A9, CEP170B, NAALADL1,
ASPA, CYP3A5, NR1I2, CLDN15, SZT2, FMO5, SLC34A3, CGN, ITLN2, PTPN3, DPEP1, GPA33, MAPKBP1, PRR15L, HIP1R, CLRN3, CES3, FAM3B, WTIP, MCF2L, CDHR2, AOC1, CYP2J2, GUCA2A, TMEM82,
MISP, TMC4, SMPD3, EPS8L2, RBP2, PLXNB1, WDR90, UGT2A3, MTTP, C1orf115, SLC15A1, PBLD, CLCA1, CPO, FRK, VIL1, PLEKHG6, INTU, TMEM176A, CDHR5, ELMO3, SLC23A1, ENTPD8, SLC6A20, CUBN,
PCK1, MOGAT2, PHGR1, GUCA2B, NHERF4, FABP1, SEC16B, MYO1A, FUT3, EPS8L3, SCIN, CDK10, PLA2G2A, NR1H4, FUT6, C17orf78, MEP1B, G6PC1, ENPEP, ERBB3, TSPAN8, SLC5A12, ALDOB, GBA3, HOOK2,
ZSWIM8, SULT1A2, SEMA4G, MUC13, SLC3A1, LGALS4, CYP4F12, BDH1, CHP2, MYO15B, SULT1B1, CYP2C18, TRPM4, ACE, DEFA5, ARHGEF16, SOWAHA, PLS1, CES2, SLC27A1, HHLA2, ADAMTSL3, TM4SF20, BCL2L15, APOBEC1,
TJP3, GNA11, ANO9, TNS2, SDCBP2, SLC67A1, ATP10B, MLXIPL, MYH14, ACE2, MALL, ACAP3, MS4A10, IL22RA1, BCO1, ISX, DEFA6, BTNL8, ANPEP, SLC13A2, CDX1, ENTPD5, SPIRE2, MYORG, A1CF,
DGAT1, KHK, EPN1, TOGARAM2, DHRS11, SI, SLC5A1, CDX2, FABP2, MST1, PPP1R16A, SH3GLB2, SACK1E, CDC42BPG, SELENOP, ABCC6, FBXO15, TMEM253, AMN, UNC5CL, SLC13A1, CDH17, SLC51B, TMEM236, BAIAP2L2,
FCGBP, MUC17, GPR35, CAPN5, MUC3A, SLC10A2, EPHX2, MICALL2, MCF2L2, ANKRD9, CREB3L3, BICDL2, USH1C, MAOA, ECHDC2, SLC6A19, MROH1, CYP4F2, KIAA1671, BTNL3, HKDC1, SLC39A5, SLC17A4, GGT6, MEP1A
